Organism: Sus scrofa
Source: Gene Ontology annotations
Aspect: biological process
Evidence codes: IEA electronic annotation

Genes annotated directly (1):
- GLRA1 (glycine receptor alpha 1): involved in, IEA

Further genes annotated to more specific terms (57):
- ABCA2 (ATP binding cassette subfamily A member 2)
- ADAM15 (ADAM metallopeptidase domain 15)
- ADCY5 (adenylate cyclase 5)
- ADCY6 (adenylate cyclase 6)
- ADCY7 (adenylate cyclase 7)
- AHR (aryl hydrocarbon receptor)
- AKAP8 (A-kinase anchoring protein 8)
- ANKRD13C (ankyrin repeat domain 13C)
- BLM (BLM RecQ like helicase)
- BRCA1 (BRCA1 DNA repair associated)
- CCL19 (C-C motif chemokine ligand 19)
- CCL3L1 (chemokine (C-C motif) ligand 3-like 1)
- CDH1 (cadherin 1)
- CES1 (carboxylesterase 1)
- CFTR (CF transmembrane conductance regulator)
- CREB1 (cAMP responsive element binding protein 1)
- CRHBP (corticotropin releasing hormone binding protein)
- CSN1S1 (casein alpha s1)
- CTNNB1 (catenin beta 1)
- CYP7A1 (cytochrome P450 family 7 subfamily A member 1)
- DBH (dopamine beta-hydroxylase)
- GLRA2 (glycine receptor alpha 2)
- GNAQ (G protein subunit alpha q)
- GOT2 (glutamic-oxaloacetic transaminase 2)
- GPLD1 (glycosylphosphatidylinositol specific phospholipase D1)
- GPR155 (G protein-coupled receptor 155)
- GRIN1 (glutamate ionotropic receptor NMDA type subunit 1)
- GRIN2A (glutamate ionotropic receptor NMDA type subunit 2A)
- GRIN2B (glutamate ionotropic receptor NMDA type subunit 2B)
- GRIN3A (glutamate ionotropic receptor NMDA type subunit 3A)
- JUP (junction plakoglobin)
- KLF9 (KLF transcription factor 9)
- LRP6 (LDL receptor related protein 6)
- MAP4K1 (mitogen-activated protein kinase kinase kinase kinase 1)
- MIR342 (microRNA mir-342)
- MLC1 (modulator of VRAC current 1)
- OSBPL7 (oxysterol binding protein like 7)
- PMVK (phosphomevalonate kinase)
- PTGDR (prostaglandin D2 receptor)
- PTGER1 (prostaglandin E receptor 1)
- PTGER2 (prostaglandin E receptor 2)
- PTGER4 (prostaglandin E receptor 4)
- SCN11A (sodium voltage-gated channel alpha subunit 11)
- SFRP1 (secreted frizzled related protein 1)
- SLC12A3 (solute carrier family 12 member 3)
- SLIT2 (slit guidance ligand 2)
- SLIT3 (slit guidance ligand 3)
- SMAD2 (SMAD family member 2)
- SMO (smoothened, frizzled class receptor)
- SOD1 (superoxide dismutase 1)
- SPHK2 (sphingosine kinase 2)
- SPIDR (scaffold protein involved in DNA repair)
- TGFB1 (transforming growth factor beta 1)
- TGFBR1 (transforming growth factor beta receptor 1)
- TGFBR3 (transforming growth factor beta receptor 3)
- TH (tyrosine hydroxylase)
- WNK4 (WNK lysine deficient protein kinase 4)

GO term: response to alcohol
Any process that results in a change in state or activity of a cell or an organism (in terms of movement, secretion, enzyme production, gene expression, etc.) as a result of an alcohol stimulus.
Identifier: GO:0097305
Parent terms: is a response to oxygen-containing compound
Child terms with annotated genes: response to prostaglandin E (10); response to ethanol (12); response to cortisol (3); response to cholesterol (14); response to indole-3-methanol (4); response to prostaglandin D (2); cellular response to alcohol (34); response to camptothecin (2); response to dehydroepiandrosterone (1); response to 11-deoxycorticosterone (1); response to aldosterone (2); response to forskolin (6); response to phorbol 13-acetate 12-myristate (3)
